Platelet, Undefined
Homo sapiens, CellMarker 2.0

Cell Ontology: CL:0000233
Tissue: Undefined
Condition: normal

Marker genes (24):
- BSG (basigin (Ok blood group)): reported as CD147; company (PMID )
- CD151 (CD151 molecule (Raph blood group)): company (PMID )
- CD173: company (PMID )
- CD226 (CD226 molecule): company (PMID )
- CD36 (CD36 molecule (CD36 blood group)): company (PMID )
- CD60a: company (PMID )
- CD84 (CD84 molecule): company (PMID )
- CD9 (CD9 molecule): company (PMID )
- CNGB1 (cyclic nucleotide gated channel subunit beta 1): reported as GARP; company (PMID )
- FCER2 (Fc epsilon receptor II): reported as CD23; company (PMID )
- GP1BA (glycoprotein Ib platelet subunit alpha): company (PMID )
- GP1BB (glycoprotein Ib platelet subunit beta): company (PMID )
- GP5 (glycoprotein V platelet): reported as CD42d; company (PMID )
- GP9 (glycoprotein IX platelet): reported as CD42a; company (PMID )
- ITGA2B (integrin subunit alpha 2b): reported as CD41; company (PMID )
- ITGA6 (integrin subunit alpha 6): reported as CD49f; company (PMID )
- ITGAV (integrin subunit alpha V): reported as CD51; company (PMID )
- ITGB3 (integrin subunit beta 3): reported as CD61; company (PMID )
- LAMP1 (lysosome associated membrane protein 1): reported as CD107a; company (PMID )
- LAMP2 (lysosome associated membrane protein 2): reported as CD107b; company (PMID )
- LAP (Laryngeal adductor paralysis): company (PMID )
- MPL (MPL proto-oncogene, thrombopoietin receptor): reported as CD110; company (PMID )
- PECAM1 (platelet and endothelial cell adhesion molecule 1): reported as CD31; company (PMID )
- SLC44A1 (solute carrier family 44 member 1): reported as CD92; company (PMID )
